Gene list: HMG20A human tf ARCHS4 coexpression
Species: Homo sapiens
Database: Enrichr library ARCHS4 TFs Coexp
Set type: genes whose expression correlates most with the named gene across public RNA-seq samples
Resource: http://amp.pharm.mssm.edu/archs4

Genes (299):
AAAS, AASDHPPT, ABC14-864958H18.2, ABCD3, ABCD4, ABRAXAS1, AC004692.5, AC005189.6, AC074141.1, ACTG1P1, ADD2, AGGF1P2, ANKRD10, ANKRD46, AP1AR, APC, APEX1, API5, ARHGAP19, ARHGEF33, ASF1A, ASNSD1, ATAT1, ATP5F1A, ATP5F1B,
ATXN10, B3GALT1, BEAN1, BEND4, BICD1, BLCAP, BLMH, BMERB1, BRD3, BTF3L4, C11orf58, CBLN4, CBX5, CCDC117, CCT2, CCT4, CCT7, CCT8, CD200, CDCA7, CDK5RAP1, CERS5, CH17-140K24.5, CH17-478G19.2, CLHC1,
CNBP, CNN3, CNTNAP2, COA5, COG6, COPS6, CRADD, CRBN, CSE1L, CTB-50E14.5, CTD-2353N24.1, CTPS1, CXADR, DAZL, DCAF13, DDX5, DLX1, DMTF1, DNAJC8, DOHH, DPF2, DSCC1, EEF1G, EIF3L, EIF4BP2,
ELOVL2, EPS15P1, ETFA, FAM117B, FAM13C, FAM185BP, FARSB, FDFT1, FOXRED2, FUBP1, FXYD6, G2E3, G3BP1, GAREM2, GART, GET1, GFM2, GPR75-ASB3, GPRASP2, H3-3B, HACD3, HBS1L, HDAC2, HEPN1, HLTF,
HNRNPA1, HNRNPC, HNRNPDL, HNRNPH2, HNRNPK, HNRNPR, HSDL1, HSP90AB1, HSPA13, ILF2, IMPDH2, INTS12, INTS14, INTS7, JAKMIP2, KANSL2, KATNAL1, KATNBL1, KBTBD6, KLF7P1, KLHL7, LANCL1, LDHB, LEKR1, LHX6,
LIPJ, LRRTM4, LUZP4, LYPLA1, MACROH2A2, MAGED1, MAGED2, MAPRE2, MATR3, MCM3, MLLT11, MOB4, MORF4L1, MRPL3, MRPS30, MSH2, MSH6, NAE1, NAP1L3, NCBP2, NDC1, NDUFV2P1, NF2, NIPSNAP1, NLE1,
NOL4L, NONO, NREP, NSDHL, NT5C3B, NUDT21, NUP133, NUP93, NXPH1, OR3A2, OR4A49P, OSGEPL1, PAFAH1B3, PAICS, PAIP2, PAPSS1, PARP1, PARP2, PCDHA3, PCDHA6, PCDHB8, PCMTD2, PDHB, PDZD11, PDZRN4,
PFN2, PHC1, PIWIL2, PJA1, PLPPR1, PLS3, PNRC2, POLB, POLR2B, POLR3A, PPAT, PPP2CA, PPP2R1A, PRDX3, PRKAG1, PRKG2, PRMT5, PSAT1, PSEN1, PTCD3, PTGES3, PUF60, PUM1, RAN, RASA4DP,
RBBP4P1, RBM4, REDIC1, RFC3, RHOJ, RIMKLB, RIOK1, RIOK2, RNF138, RO60, ROBO1, RP11-17M15.2, RP11-235D19.4, RP11-29H23.7, RP11-367O10.1, RP11-411B10.4, RP11-428J1.2, RP11-493G17.4, RP11-599B13.6, RP11-834C11.7, RP4-545C24.5, RP5-1147A1.1, RP5-1163L11.2, RPL19P20, RPRD1A,
RPS3AP24, RRN3, RSL24D1P6, RTN1, RTN3, RTTN, RUSC2, SALL4P7, SART3, SBNO1, SCML2, SEPTIN7, SEZ6, SF3A3, SIAH1, SINHCAF, SIRAL1, SLC25A18, SMARCA5, SMARCE1, SNRNP40, SNX4, SOCS4, SP9, SPIN1,
SPTLC1, SRI, SRP9, SRSF7, STARD7, SUB1, SUPT16H, TCP1, TCP1P1, TDRKH, TEK, TERF2IP, THNSL1, THUMPD2, TMEM230, TMSB15B, TRO, TSN, TUBB, TUBB2BP1, UBE2D4, UBE2V2, UBL7, USP10, USP11,
VBP1, VIPAS39, VN1R108P, VN1R83P, VN1R87P, VPS35L, VPS52, VPS72, VTA1, WASF1, WDR11, WDR41, XRCC5, XRCC6, YWHAQ, ZNF146, ZNF253, ZNF280C, ZNF460, ZNF462, ZNF540, ZNF577, ZNF714, ZNF738
